# Greig cephalopolysyndactyly syndrome

Organism: Homo sapiens
Source: Enrichr library Rare Diseases AutoRIF ARCHS4 Predictions
Set type: genes associated with a disease
Resource: https://amp.pharm.mssm.edu/geneshot/

Genes (200):
PIP5K1C FGFR1 NFIX PRRC2B RHBDF1 SASH1 ZC3H7B PTOV1 FSTL1 FBLN2 ZNF358 EFS EXT1 CCN1 SPARC LOXL2 GPC1 TRIOBP HSPG2 ZNF865 WDTC1 PTPN21 SVIL H6PD DDR2
TWIST2 ATN1 TTYH3 ADCY6 LAMB1 SYDE1 FBXL7 NCOR2 BTBD2 EVC CTIF PXDN KIF1C POFUT2 OBSL1 KANK2 MRGPRF NXN PRRX1 TSPAN18 CD81 COL4A5 MXRA8 MMP2 TMEM184B
CDH11 TPM2 LZTS2 HEG1 CRAT NFATC4 ZCCHC24 RBPMS MEGF8 FBN1 PPP1R3C PLPP3 NID2 NOTCH3 DKK3 TRAM2 NFIC ANGPTL2 DAG1 BGN RERE COL6A3 C1R AMOTL1 SIX5
ZSWIM8 SMO LTBP2 ADAMTS7 LAMA4 FKBP10 TIMP2 TSPAN9 PRKACA BCAR1 SPEG LAMC1 SH3BP4 LTBP3 TNS2 CDC42BPB KIRREL1 MPDZ SH3RF3 MAP4 PKDCC COL16A1 FBLN5 CDH2 C1S
CCN2 ADAM33 COL5A2 ERF SH3PXD2A VASN MRC2 SCARF2 CDC42EP1 CRIM1 PTPN23 ZBTB47 FZD2 DAPK3 PTK7 DCHS1 PAMR1 MARVELD1 EFEMP2 ADAMTS2 EHD2 LIMS2 PHLDB1 ARHGEF40 COL1A1
DAB2IP IRAG1 EXTL3 MXRA5 PPP1R12C PCOLCE PTMS SYNPO ABL1 SAMD4A SSC5D TEAD2 CD276 SCAF1 RCN3 CIC SORBS3 CD248 GAS1 SLC12A4 HTRA1 COL18A1 COL12A1 SKI RAB11FIP5
TEAD1 PDGFRB LOXL1 PARVA TEAD3 CYB5R3 ZNF219 NCKAP5L PDLIM7 COL6A1 DENND2B NYNRIN TECPR2 ADGRA2 ARHGEF17 COL6A2 FBLN1 NFE2L1 MYL9 ARHGAP35 TSC2 PLOD1 ATOH8 COL11A1 NDST1
SH3PXD2B COL5A1 LLGL1 GAS6 NID1 SNX33 PXDC1 SERPINH1 EMILIN1 MGRN1 LRP1 SELENON TAOK2 JCAD SLIT3 MLLT1 NLGN2 RECK COL4A2 LAMB2 PTPRS MFGE8 NEO1 CKAP4 KIF13A
